MSaapapa
Caenorhabditis elegans, Alliance of Genome Resources curated wild-type expression

embryonic cell

Identifier: WBbt:0006323
Parent terms: is a embryonic cell

Genes expressed here (2):
- egl-18 (Putative transcription factor egl-18): (Nematoda Life Stage, in situ reporter) PMID:11532911
- elt-6 (Transcription factor elt-6): (Nematoda Life Stage, in situ reporter) PMID:11532911
